GO term: embryonic ectodermal digestive tract morphogenesis
Species: Gallus gallus
Database: Gene Ontology annotations
Description: The process, occurring during the embryonic phase, by which the anatomical structures of the ectodermal digestive tract are generated and organized.
Identifier: GO:0048613
Parent terms: is a embryonic morphogenesis; part of embryonic digestive tract morphogenesis; part of ectodermal digestive tract morphogenesis; part of embryonic ectodermal digestive tract development
Aspect: biological process
Evidence codes: IEA electronic annotation

Genes annotated directly (1):
- A0A8V0XN14: involved in, IEA
